# RNA-directed RNA polymerase complex

Organism: Rattus norvegicus
Source: Gene Ontology annotations
Aspect: cellular component
Evidence codes: IEA electronic annotation; ISO sequence orthology

A protein complex that possesses RNA-directed RNA polymerase activity.

Genes annotated directly (1):
- Tert (telomerase reverse transcriptase): part of, IEA; ISO

Further genes annotated to more specific terms (1):
- Znfx1 (zinc finger, NFX1-type containing 1)

Identifier: GO:0031379
Parent terms: is a RNA polymerase complex
Child terms with annotated genes: nuclear RNA-directed RNA polymerase complex (1); TERT-RMRP complex (1)
